# tracheal tip cell

Organism: Drosophila melanogaster
Source: Alliance of Genome Resources curated wild-type expression

Cell at the tip of a developing trachea. There are two types: tracheal or terminal cells.

Genes expressed here (12):
- glob1 (globin 1): (pupal stage P5(i), RNA in situ) PMID:12048208; (prepupal stage P4(i), RNA in situ) PMID:12048208; 29 more
- aft (adrift): (embryonic stage 15, in situ reporter) PMID:10068643; (embryonic stage 14, in situ reporter) PMID:10068643
- ppk28 (pickpocket 28): (embryonic stage 16, RNA in situ) PMID:12571352; (embryonic stage 17, RNA in situ) PMID:12571352
- rl (rolled): (embryonic stage 12, immunohistochemistry) PMID:9342046
- Nach (nach): (embryonic stage 17, RNA in situ) PMID:12571352; (larval stage, in situ reporter) PMID:12571352
- ppk19 (pickpocket 19): (embryonic stage 16, RNA in situ) PMID:12571352; (embryonic stage 17, RNA in situ) PMID:12571352
- ppk11 (pickpocket 11): (embryonic stage 17, RNA in situ) PMID:12571352; (larval stage, in situ reporter) PMID:12571352
- ppk10 (pickpocket 10): (embryonic stage 17, RNA in situ) PMID:12571352
- ppk14 (pickpocket 14): (embryonic stage 17, RNA in situ) PMID:12571352
- Fhos (Formin homology 2 domain containing): (embryonic stage 16, RNA in situ) PMID:24553290; (embryonic stage 16, in situ reporter) PMID:24553290
- ppk7 (pickpocket 7): (embryonic stage 17, RNA in situ) PMID:12571352; (embryonic stage 16, RNA in situ) PMID:12571352
- ppk12 (pickpocket 12): (embryonic stage 17, RNA in situ) PMID:12571352

Further genes annotated to more specific terms (29):
- Alp1 (Alkaline phosphatase 1)
- apn (apnoia)
- bs (blistered)
- btl (breathless)
- CG1299 (uncharacterized protein)
- CG16786 (uncharacterized protein)
- CG4324 (uncharacterized protein)
- CG45064 (uncharacterized protein)
- CG46385 (uncharacterized protein)
- CG9743 (uncharacterized protein)
- Cpr66D (Cuticular protein 66D)
- crp (cropped)
- cysu (Curly Su)
- dysf (dysfusion)
- ed (echinoid)
- esg (escargot)
- GILT1 (Gamma-interferon-inducible lysosomal thiol reductase 1)
- jing (jing)
- mas (masquerade)
- Mvd (Mevalonate diphosphate decarboxylase)
- Oamb (Octopamine receptor in mushroom bodies)
- obst-B (obstructor-B)
- ogre (optic ganglion reduced)
- reb (rebuf)
- rk (rickets)
- shg (shotgun)
- trh (trachealess)
- Tsf2 (Transferrin 2)
- Ugt50B3 (UDP-glycosyltransferase family 50 member B3)

Identifier: FBbt:00005051
Synonyms: pantip cell
Parent terms: is a somatic precursor cell
Child terms with annotated genes: tracheal fusion cell (24); terminal tracheal cell (5)
